Gene list: Lung-bronchial vessel endothelial cell
Species: Homo sapiens
Database: Harmonizome dataset Tabula Sapiens Gene-Cell Associations
Description: bronchial vessel endothelial cell from lung associated with CL_0000071 (Tabula Sapiens)
Set type: cell type
Association: gene-cell type associations by differential expression of gene across cell types
Measurement: gene expression by RNA-seq

Genes (100):
- CCL23 (C-C motif chemokine ligand 23)
- CYTL1 (cytokine like 1)
- ACKR1 (atypical chemokine receptor 1 (Duffy blood group))
- APLN (apelin)
- TMEM255B (transmembrane protein 255B)
- CLDN5 (claudin 5)
- PCDH17 (protocadherin 17)
- HYAL2 (hyaluronidase 2)
- TPBGL (trophoblast glycoprotein like)
- KIF19 (kinesin family member 19)
- FAM167B (family with sequence similarity 167 member B)
- ADAM15 (ADAM metallopeptidase domain 15)
- CCL14 (C-C motif chemokine ligand 14)
- ECSCR (endothelial cell surface expressed chemotaxis and apoptosis regulator)
- PGF (placental growth factor)
- BAALC (BAALC binder of MAP3K1 and KLF4)
- APLNR (apelin receptor)
- KCNN3 (potassium calcium-activated channel subfamily N member 3)
- SPRY1 (sprouty RTK signaling antagonist 1)
- POSTN (periostin)
- PECAM1 (platelet and endothelial cell adhesion molecule 1)
- ADM5 (adrenomedullin 5 (putative))
- VAT1L (vesicle amine transport 1 like)
- INHBB (inhibin subunit beta B)
- PPM1F (protein phosphatase, Mg2+/Mn2+ dependent 1F)
- VWF (von Willebrand factor)
- TIMP1 (TIMP metallopeptidase inhibitor 1)
- EPHX4 (epoxide hydrolase 4)
- BCL6B (BCL6B transcription repressor)
- NEURL1B (neuralized E3 ubiquitin protein ligase 1B)
- CALCRL (calcitonin receptor like receptor)
- PDLIM1 (PDZ and LIM domain 1)
- SEMA6B (semaphorin 6B)
- MMRN1 (multimerin 1)
- PCDH12 (protocadherin 12)
- LCN6 (lipocalin 6)
- C2CD4B (C2 calcium dependent domain containing 4B)
- SNRK (SNF related kinase)
- ZNF385D (zinc finger protein 385D)
- SEMA3F (semaphorin 3F)
- CPLX1 (complexin 1)
- IL18BP (interleukin 18 binding protein)
- CD93 (CD93 molecule)
- ANGPT2 (angiopoietin 2)
- IPO11 (importin 11)
- SLCO2A1 (solute carrier organic anion transporter family member 2A1)
- HSPG2 (heparan sulfate proteoglycan 2)
- FAM43A (family with sequence similarity 43 member A)
- TMEM44 (transmembrane protein 44)
- RASIP1 (Ras interacting protein 1)
- ADGRL4 (adhesion G protein-coupled receptor L4)
- ENTPD1 (ectonucleoside triphosphate diphosphohydrolase 1)
- MC2R (melanocortin 2 receptor)
- PIK3R3 (phosphoinositide-3-kinase regulatory subunit 3)
- EXOC3L2 (exocyst complex component 3 like 2)
- APOLD1 (apolipoprotein L domain containing 1)
- RAPGEF5 (Rap guanine nucleotide exchange factor 5)
- PRSS23 (serine protease 23)
- RELL1 (RELT like 1)
- SCARF1 (scavenger receptor class F member 1)
- RND1 (Rho family GTPase 1)
- THSD7A (thrombospondin type 1 domain containing 7A)
- LDB2 (LIM domain binding 2)
- ADAMTS18 (ADAM metallopeptidase with thrombospondin type 1 motif 18)
- VASH1 (vasohibin 1)
- FJX1 (four-jointed box kinase 1)
- TIE1 (tyrosine kinase with immunoglobulin like and EGF like domains 1)
- ESAM (endothelial cell adhesion molecule)
- ADCY4 (adenylate cyclase 4)
- ADAMTS9 (ADAM metallopeptidase with thrombospondin type 1 motif 9)
- PLEKHG1 (pleckstrin homology and RhoGEF domain containing G1)
- SH3BP5 (SH3 domain binding protein 5)
- PLVAP (plasmalemma vesicle associated protein)
- HAPLN3 (hyaluronan and proteoglycan link protein 3)
- EGFL7 (EGF like domain multiple 7)
- DYSF (dysferlin)
- TSPAN7 (tetraspanin 7)
- ENG (endoglin)
- ADAM23 (ADAM metallopeptidase domain 23)
- ELOVL2 (ELOVL fatty acid elongase 2)
- TGM2 (transglutaminase 2)
- HSPA12B (heat shock protein family A (Hsp70) member 12B)
- DOCK4 (dedicator of cytokinesis 4)
- RPGR (retinitis pigmentosa GTPase regulator)
- KANK3 (KN motif and ankyrin repeat domains 3)
- NPDC1 (neural proliferation, differentiation and control 1)
- NES (nestin)
- ICAM2 (intercellular adhesion molecule 2)
- FLNB (filamin B)
- EPAS1 (endothelial PAS domain protein 1)
- RFK (riboflavin kinase)
- MCTP1 (multiple C2 and transmembrane domain containing 1)
- RAI14 (retinoic acid induced 14)
- PRPS2 (phosphoribosyl pyrophosphate synthetase 2)
- ITGA5 (integrin subunit alpha 5)
- GALNT18 (polypeptide N-acetylgalactosaminyltransferase 18)
- ICAM4 (intercellular adhesion molecule 4 (Landsteiner-Wiener blood group))
- CD59 (CD59 molecule (CD59 blood group))
- DOCK6 (dedicator of cytokinesis 6)
- ITGA10 (integrin subunit alpha 10)
